# HMG box domain binding

Organism: Drosophila melanogaster
Source: Gene Ontology annotations
Aspect: molecular function
Evidence codes: IPI physical interaction

Binding to an HMG box domain, a protein domain that consists of three helices in an irregular array. HMG-box domains are found in one or more copies in HMG-box proteins, which form a large, diverse family involved in the regulation of DNA-dependent processes such as transcription, replication, and strand repair, all of which require the bending and unwinding of chromatin.

Genes annotated directly (1):
- gro (groucho): enables, IPI with UniProtKB:Q9UJU2 PMID:19460168

Identifier: GO:0071837
Parent terms: is a protein domain specific binding
